# cytoplasm protein quality control by the ubiquitin-proteasome system

Organism: Gallus gallus
Source: Gene Ontology annotations
Aspect: biological process
Evidence codes: IEA electronic annotation

The chemical reactions and pathways resulting in the breakdown of misfolded proteins in the cytoplasm, which are targeted to cytoplasmic proteasomes for degradation.

Genes annotated directly (3):
- RNF126 (ring finger protein 126): involved in, IEA
- UBR4 (ubiquitin protein ligase E3 component n-recognin 4): involved in, IEA
- UBR5 (ubiquitin protein ligase E3 component n-recognin 5): involved in, IEA

Identifier: GO:0071629
Synonyms: cytoplasm-associated proteasomal ubiquitin-dependent protein breakdown; cytoplasm-associated proteasomal ubiquitin-dependent protein catabolism; cytoplasm-associated proteasomal ubiquitin-dependent protein degradation; ubiquitin-dependent catabolism of misfolded proteins by cytoplasm-associated proteasome
Parent terms: is a proteasome-mediated ubiquitin-dependent protein catabolic process; is a cytoplasm protein quality control; part of cellular response to misfolded protein
